Organism: Mus musculus
Source: miEAA, GO Annotations indirect mature

microRNAs (8):
- mmu-miR-122-5p
- mmu-miR-149-5p
- mmu-miR-15a-5p
- mmu-miR-1967
- mmu-miR-212-5p
- mmu-miR-21a-5p
- mmu-miR-3065-5p
- mmu-miR-877-3p

microRNA set: negative regulation of T-helper 17 type immune response (GO:2000317)
